Gene list: divalent inorganic cation transport
Species: Homo sapiens
Database: Harmonizome dataset GO Biological Process Annotations 2015
Description: The directed movement of inorganic cations with a valency of two into, out of or within a cell, or between cells, by means of some agent such as a transporter or pore. Inorganic cations are atoms or small molecules with a positive charge which do not contain carbon in covalent linkage. (Gene Ontology, GO_0072511)
Link: http://amigo.geneontology.org/amigo/term/GO:0072511
Set type: biological process

Genes (236):
MCOLN2, HTR2B, TRPC5, CACNG8, TRPM5, CCN2, HTR2C, CACNA2D3, FKBP1B, SLC8A1, TCN1, CACNA1G, MCUR1, SLC24A1, CLCA1, CHERP, RYR1, NALCN, ZP3, CACNA1C, ATP2C2, MICU2, CHRNA9, PKDREJ, CACNG5,
MRS2, P2RX1, ATP2A2, TPCN1, DDIT3, CALCRL, PLN, NMUR1, OPRM1, ITPR3, TMC1, TRPC4, SLN, MICU1, SLC24A5, MMGT1, PSEN2, PKD2L2, ITPR2, RAMP2, STIM2, PSEN1, NIPA2, CATSPER2, PKD1L3,
CACNA1A, ATP2B3, ADRA1A, CBLIF, ASIC1, MCOLN1, TRPC1, TRPC4AP, TRPM4, CACNG6, CLDN16, GRIN3B, NIPAL3, PPP3CA, SLC3A2, CACNA1S, FYN, CACNG2, ZDHHC13, DRD2, ATP2B1, CACNG3, TRPV3, CHRNB2, NCS1,
ANK2, RYR3, PTPRC, CALHM1, TCN2, CACNA1I, RYR2, BSPRY, GRIN2A, TPT1, CHRNA4, CACNG4, NOL3, NMUR2, CACNB2, RAMP3, SLC39A8, PLCG2, F2R, CACNA1D, NIPAL4, CACNG7, CYP27B1, FGF2, TRPM7,
SLC30A1, JPH4, CACNA2D4, NIPA1, CCR5, SMDT1, TMEM165, MYB, P2RX7, ANXA6, KCNJ2, CAMK2B, ZDHHC17, ATP2B2, CYSLTR1, CAV1, ITGAV, TRDN, SRI, CSN2, PRKCB, FKBP1A, SLC24A2, ATP2C1, CACNA1F,
CACNG1, CATSPER4, CRACR2A, TRPV6, TRPC7, PKD1, CACNB3, TMEM37, ITPR1, TRPM1, CCL8, NIPAL2, CCL21, PKD2L1, SLC11A1, ERO1A, CACNB1, HTR2A, CORO1A, PDE2A, SLC39A14, SLC25A25, JPH3, NFATC1, SLC30A5,
CACNA1B, IBTK, CACNA1E, SLC11A2, CRACR2B, P2RX4, RASA3, IL1RAPL1, ORAI3, CCR1, NPY, MS4A12, CACHD1, P2RY12, SLC8A2, CATSPER3, CDH23, GJA4, TMEM266, PRKCE, BHLHA15, PLCZ1, TRPM2, CAMK2G, TRPM3,
CAMK2A, LOXHD1, CCR7, CCL19, GRIN1, CATSPER1, TUSC3, CNNM2, TRPV5, GRM7, CACNA1H, TMC2, LCK, MCU, CACNB4, TRPM8, XCL1, SARAF, GAS6, CCL3, ATP2A3, TRPV1, MCUB, NIPAL1, STIM1,
RAMP1, TRPC6, SLC24A4, CACNA2D1, PKD1L1, MCOLN3, GRIN3A, XCR1, SELENOK, CUL5, TRPV2, KCNN4, CCL5, SLC8A3, GPM6A, ATP2B4, TRPM6, STOML2, ORAI1, TRPV4, CACNA2D2, SLC8B1, SLC24A3, GRIN2B, TPCN2,
JPH1, PKD2, MAGT1, TRPA1, PANX1, TRPC3, JPH2, ATP2A1, CHRNA10, VDR, CACFD1
